GO term: embryonic brain development
Species: Xenopus tropicalis
Database: Gene Ontology annotations
Description: The process occurring during the embryonic phase whose specific outcome is the progression of the brain over time, from its formation to the mature structure.
Identifier: GO:1990403
Parent terms: is a embryonic organ development
Aspect: biological process
Evidence codes: IBA biological aspect of ancestor

Genes annotated directly (1):
- tbc1d23 (TBC1 domain family member 23): involved in, IBA
